TNRC6C (Homo sapiens): relations recorded in curated interaction databases

TNRC6C interacts with AGO1 (IntAct/BioGRID) [PMID 19383768, 19470757, 24778252, 26344197, 29395067, 35271311]; AGO2 (IntAct/DIP/BioGRID) [PMID 19383768, 19470757, 19838187, 21981923, 24778252, 29395067 and 1 more]; AGO3 (IntAct/BioGRID) [PMID 19383768, 19470757, 24778252, 29395067]; AGO4 (IntAct/BioGRID) [PMID 19383768, 33961781]; ANKRD17 (BioGRID) [PMID 29395067]; AP2A1 (BioGRID) [PMID 29395067]; AP2B1 (BioGRID) [PMID 29395067, 34079125]; AP2M1 (BioGRID) [PMID 29395067]; ARIH2 (BioGRID) [PMID 31253590]; ATOH1 (BioGRID) [PMID 27542412]; AURKA (IntAct/BioGRID) [PMID 26186194, 28514442, 33961781]; BCAR1 (BioGRID) [PMID 29395067]; BICD1 (BioGRID) [PMID 28718761]; BRCA1 (BioGRID) [PMID 26831064]; C10orf88 (BioGRID) [PMID 29395067]; CAND1 (IntAct/BioGRID) [PMID 21145461]; CCDC18 (BioGRID) [PMID 29395067]; CELF1 (BioGRID) [PMID 29395067]; CEP135 (BioGRID) [PMID 29395067, 34079125]; CEP192 (BioGRID) [PMID 29395067]; CEP44 (IntAct/BioGRID) [PMID 26638075]; CEP55 (BioGRID) [PMID 29395067]; CEP85 (BioGRID) [PMID 29395067]; CIP2A (BioGRID) [PMID 29395067]; CLTA (BioGRID) [PMID 34079125].
TNRC6C interacts with CNOT1 (IntAct/DIP/BioGRID) [PMID 21981923, 21984184, 21984185, 23463101, 29395067]; CNOT10 (IntAct/DIP/BioGRID) [PMID 21981923, 21984184, 21984185, 29395067]; CNOT11 (BioGRID) [PMID 29395067]; CNOT2 (IntAct/DIP/BioGRID) [PMID 21981923, 21984185, 29395067]; CNOT3 (IntAct/DIP/BioGRID) [PMID 21981923, 21984184, 21984185, 29395067]; CNOT6 (IntAct/BioGRID) [PMID 21981923, 21984184, 29395067]; CNOT6L (IntAct/DIP/BioGRID) [PMID 21981923, 21984185, 29395067]; CNOT7 (IntAct/DIP/BioGRID) [PMID 21981923, 21984185, 29395067]; CNOT8 (IntAct/BioGRID) [PMID 21981923, 21984184, 29395067]; CNOT9 (IntAct/DIP/BioGRID) [PMID 21984185, 29395067]; CNTROB (IntAct/BioGRID) [PMID 26638075, 29395067]; CPEB1 (IntAct/BioGRID) [PMID 35140242]; CPEB4 (BioGRID) [PMID 29395067]; CTIF (BioGRID) [PMID 29395067]; CUL3 (IntAct/BioGRID) [PMID 21145461]; CYLD (BioGRID) [PMID 29395067]; DCAF4 (BioGRID) [PMID 37689310]; DCP1A (BioGRID) [PMID 29395067]; DDOST (BioGRID) [PMID 35271311]; DEF6 (IntAct/BioGRID) [PMID 28514442, 33961781]; DLST (IntAct/BioGRID) [PMID 29128334]; DSP (BioGRID) [PMID 29395067]; DVL2 (BioGRID) [PMID 29395067]; ECH1 (IntAct) [PMID 29426014]; ECI2 (IntAct) [PMID 29426014].
TNRC6C interacts with EIF4E2 (BioGRID) [PMID 29395067]; EIF4G1 (IntAct) [PMID 19716330]; ETV6 (IntAct/BioGRID) [PMID 35140242]; FAM120C (BioGRID) [PMID 29395067]; FAM184A (BioGRID) [PMID 29395067]; FUBP3 (BioGRID) [PMID 29395067]; GARRE1 (BioGRID) [PMID 29395067]; GIGYF1 (BioGRID) [PMID 29395067]; GPBP1 (BioGRID) [PMID 29395067]; GPBP1L1 (BioGRID) [PMID 29395067]; HELZ (BioGRID) [PMID 29395067]; HNRNPL (BioGRID) [PMID 28611215]; HNRNPUL2 (BioGRID) [PMID 24778252]; IQCC (BioGRID) [PMID 29395067]; ITSN1 (BioGRID) [PMID 29395067]; ITSN2 (BioGRID) [PMID 29395067]; KIF14 (BioGRID) [PMID 31586073]; KIZ (BioGRID) [PMID 29395067]; KRT8 (BioGRID) [PMID 34079125]; KTI12 (BioGRID) [PMID 33417976]; LATS1 (BioGRID) [PMID 34079125]; LIMD1 (BioGRID) [PMID 29395067]; LZTS2 (BioGRID) [PMID 29395067]; MAPT (IntAct) [PMID 26269332]; MEX3B (BioGRID) [PMID 29395067].
TNRC6C interacts with MIB2 (BioGRID) [PMID 29395067]; MIF (BioGRID) [PMID 35271311]; MKRN2 (BioGRID) [PMID 29395067]; MPHOSPH9 (BioGRID) [PMID 29395067]; MYCN (BioGRID) [PMID 35013218]; NAPRT (BioGRID) [PMID 26344197]; NINL (BioGRID) [PMID 28718761]; NLRP12 (IntAct) [PMID 32226298]; NME7 (BioGRID) [PMID 29395067]; NR2E1 (IntAct/BioGRID) [PMID 26186194, 28514442, 33961781]; NUP58 (BioGRID) [PMID 29395067]; ODF2 (IntAct/BioGRID) [PMID 26638075]; OST4 (BioGRID) [PMID 35271311]; PABPC1 (IntAct/DIP/BioGRID) [PMID 19716330, 20098421, 20181956, 21063388, 21981923, 21984184 and 2 more]; PABPC4 (BioGRID) [PMID 21984184]; PAN2 (IntAct/DIP/BioGRID) [PMID 21981923, 21984184, 21984185, 29395067]; PAN3 (IntAct/BioGRID) [PMID 21981923, 21984184, 29395067]; PHB1 (BioGRID) [PMID 27025967]; PRRC2A (BioGRID) [PMID 29395067]; PTBP3 (IntAct) [PMID 22575643]; PUM1 (BioGRID) [PMID 29395067]; R3HDM2 (BioGRID) [PMID 29395067]; RACK1 (IntAct/BioGRID) [PMID 26186194, 28514442, 33961781, 35271311]; RAVER1 (BioGRID) [PMID 29395067]; RC3H1 (BioGRID) [PMID 29395067].
TNRC6C interacts with RHOT2 (BioGRID) [PMID 32877691]; SCLT1 (IntAct/BioGRID) [PMID 26638075]; SEC16A (BioGRID) [PMID 29395067]; SEC23A (BioGRID) [PMID 29395067]; SEC23B (BioGRID) [PMID 29395067]; SEC24A (BioGRID) [PMID 29395067]; SEC24B (BioGRID) [PMID 29395067]; SLC16A11 (IntAct) [PMID 28666119]; SMAP2 (BioGRID) [PMID 29395067]; SMG7 (BioGRID) [PMID 29395067]; SPATA2 (BioGRID) [PMID 29395067]; SSX2IP (IntAct/BioGRID) [PMID 26638075]; STIL (BioGRID) [PMID 34079125]; SYNE3 (BioGRID) [PMID 34079125]; SYNM (BioGRID) [PMID 29395067]; TAB1 (BioGRID) [PMID 29395067]; TBK1 (BioGRID) [PMID 29395067]; TBKBP1 (BioGRID) [PMID 29395067]; TCHP (BioGRID) [PMID 29395067]; TFG (BioGRID) [PMID 29395067]; TNIP1 (BioGRID) [PMID 29395067]; TNPO2 (BioGRID) [PMID 29395067]; TNRC6A (BioGRID) [PMID 29395067]; TNRC6B (BioGRID) [PMID 29395067]; TOMM20 (IntAct/BioGRID) [PMID 29568061].
TNRC6C interacts with TOP3B (BioGRID) [PMID 35748872]; TRIM24 (BioGRID) [PMID 35803934]; TTK (BioGRID) [PMID 29395067]; UBAP2L (BioGRID) [PMID 29395067]; UBC (BioGRID) [PMID 31699778]; UNK (BioGRID) [PMID 29395067]; USP54 (BioGRID) [PMID 29395067]; VCL (BioGRID) [PMID 34079125]; VIRMA (BioGRID) [PMID 29507755]; XPO1 (BioGRID) [PMID 26673895]; YTHDF2 (BioGRID) [PMID 29395067]; YTHDF3 (BioGRID) [PMID 29395067]; ZC3H7A (BioGRID) [PMID 29395067]; ZFP36 (BioGRID) [PMID 29395067].